Peromyscus maniculatus bairdii: curated Gene Ontology annotations
Source: UniProt-GOA
Evidence codes: ISS sequence or structural similarity

extracellular region (cellular component, GO:0005576)
- Apoa1 (Apolipoprotein A-I): located in, ISS

protein homodimerization activity (molecular function, GO:0042803)
- Apoa1: enables, ISS
